Unusual CNS infection
Homo sapiens, Human Phenotype Ontology gene annotations

Increased susceptibility to infections of the central nervous system, as manifested by recurrent, severe, or invasive infections involving the brain, meninges, or spinal cord. This can include infections caused by opportunistic or atypical pathogens, or common pathogens presenting with unusual severity or in anatomical locations.

Identifier: HP:0011450
Synonyms: Central nervous system infection
Parent terms: is a Morphological central nervous system abnormality; is a Unusual infection by anatomical site
Child terms with annotated genes: Meningitis (89); Infectious encephalitis (45); Recurrent meningitis (6); Brain abscess (4)

Genes with this phenotype in their diseases (9):
- RRP12 (ribosomal RNA processing 12 homolog): Bilateral striopallidodentate calcinosis (ORPHA:1980)
- JAM2 (junctional adhesion molecule 2): Bilateral striopallidodentate calcinosis (ORPHA:1980)
- PDGFRB (platelet derived growth factor receptor beta): Bilateral striopallidodentate calcinosis (ORPHA:1980)
- NAA60 (N-alpha-acetyltransferase 60, NatF catalytic subunit): Bilateral striopallidodentate calcinosis (ORPHA:1980)
- MYORG (myogenesis regulating glycosidase): Bilateral striopallidodentate calcinosis (ORPHA:1980)
- XPR1 (xenotropic and polytropic retrovirus receptor 1): Bilateral striopallidodentate calcinosis (ORPHA:1980)
- SLC20A2 (solute carrier family 20 member 2): Bilateral striopallidodentate calcinosis (ORPHA:1980)
- CMPK2 (cytidine/uridine monophosphate kinase 2): Bilateral striopallidodentate calcinosis (ORPHA:1980)
- PDGFB (platelet derived growth factor subunit B): Bilateral striopallidodentate calcinosis (ORPHA:1980)

Further genes annotated to more specific terms (116):
- ACVRL1 (activin A receptor like type 1)
- ARPC1B (actin related protein 2/3 complex subunit 1B)
- ATRX (ATRX chromatin remodeler)
- BCL10 (BCL10 immune signaling adaptor)
- BCL2 (BCL2 apoptosis regulator)
- BCL6 (BCL6 transcription repressor)
- BLNK (B cell linker)
- BTK (Bruton tyrosine kinase)
- C1QC (complement C1q C chain)
- C4A (complement C4A (Chido/Rodgers blood group))
- C8A (complement C8 alpha chain)
- C8B (complement C8 beta chain)
- CARD9 (caspase recruitment domain family member 9)
- CCR1 (C-C motif chemokine receptor 1)
- CD19 (CD19 molecule)
- CD27 (CD27 molecule)
- CD4 (CD4 molecule)
- CD40LG (CD40 ligand)
- CD79A (CD79a molecule)
- CD79B (CD79b molecule)
- CFB (complement factor B)
- CFI (complement factor I)
- CIITA (class II major histocompatibility complex transactivator)
- CLTRN (collectrin, amino acid transport regulator)
- COPZ1 (coat protein complex I subunit zeta 1)
- CR2 (complement C3d receptor 2)
- CTLA4 (cytotoxic T-lymphocyte associated protein 4)
- CXCR4 (C-X-C motif chemokine receptor 4)
- CYBA (cytochrome b-245 alpha chain)
- CYBB (cytochrome b-245 beta chain)
- CYBC1 (cytochrome b-245 chaperone 1)
- DBR1 (debranching RNA lariats 1)
- DCLRE1C (DNA cross-link repair 1C)
- DNASE1L3 (deoxyribonuclease 1L3)
- ENG (endoglin)
- ERAP1 (endoplasmic reticulum aminopeptidase 1)
- FAS (Fas cell surface death receptor)
- FCGR3B (Fc gamma receptor IIIb)
- FDXR (ferredoxin reductase)
- FGFR3 (fibroblast growth factor receptor 3)
- FOXN1 (forkhead box N1)
- FOXP3 (forkhead box P3)
- HLA-B (major histocompatibility complex, class I, B)
- HLA-DPA1 (major histocompatibility complex, class II, DP alpha 1)
- HLA-DPB1 (major histocompatibility complex, class II, DP beta 1)
- HLA-DRB1 (major histocompatibility complex, class II, DR beta 1)
- HYOU1 (hypoxia up-regulated 1)
- ICOS (inducible T cell costimulator)
- IFNGR1 (interferon gamma receptor 1)
- IGH (immunoglobulin heavy locus)
- IGHM (immunoglobulin heavy constant mu)
- IGLL1 (immunoglobulin lambda like polypeptide 1)
- IKBKG (inhibitor of nuclear factor kappa B kinase regulatory subunit gamma)
- IL10 (interleukin 10)
- IL12A (interleukin 12A)
- IL12A-AS1 (IL12A antisense RNA 1)
- IL23R (interleukin 23 receptor)
- IL2RG (interleukin 2 receptor subunit gamma)
- IL7 (interleukin 7)
- IRAK4 (interleukin 1 receptor associated kinase 4)
- IRF3 (interferon regulatory factor 3)
- IRF4 (interferon regulatory factor 4)
- ITPR3 (inositol 1,4,5-trisphosphate receptor type 3)
- JAK3 (Janus kinase 3)
- KLRC4 (killer cell lectin like receptor C4)
- L2HGDH (L-2-hydroxyglutarate dehydrogenase)
- LBR (lamin B receptor)
- LRRC8A (leucine rich repeat containing 8 VRAC subunit A)
- MEFV (MEFV innate immunity regulator, pyrin)
- MNX1 (motor neuron and pancreas homeobox 1)
- MRTFA (myocardin related transcription factor A)
- MYD88 (MYD88 innate immune signal transduction adaptor)
- NCF1 (neutrophil cytosolic factor 1)
- NCF2 (neutrophil cytosolic factor 2)
- NCF4 (neutrophil cytosolic factor 4)
- NCKAP1L (NCK associated protein 1 like)
- NDE1 (nudE neurodevelopment protein 1)
- NLRC4 (NLR family CARD domain containing 4)
- NLRP3 (NLR family pyrin domain containing 3)
- NOTCH3 (notch receptor 3)
- P4HA2 (prolyl 4-hydroxylase subunit alpha 2)
- PAN2 (poly(A) specific ribonuclease subunit PAN2)
- PIK3CD (phosphatidylinositol-4,5-bisphosphate 3-kinase catalytic subunit delta)
- PIK3R1 (phosphoinositide-3-kinase regulatory subunit 1)
- PRF1 (perforin 1)
- PRTN3 (proteinase 3)
- PTPN22 (protein tyrosine phosphatase non-receptor type 22)
- RAG1 (recombination activating 1)
- RAG2 (recombination activating 2)
- SH2D1A (SH2 domain containing 1A)
- SLC35C1 (solute carrier family 35 member C1)
- SLC6A19 (solute carrier family 6 member 19)
- SNORA31 (small nucleolar RNA, H/ACA box 31)
- SPI1 (Spi-1 proto-oncogene)
- SPINK5 (serine peptidase inhibitor Kazal type 5)
- STAT1 (signal transducer and activator of transcription 1)
- STAT4 (signal transducer and activator of transcription 4)
- STX11 (syntaxin 11)
- STXBP2 (syntaxin binding protein 2)
- TBK1 (TANK binding kinase 1)
- TCF3 (transcription factor 3)
- TFRC (transferrin receptor)
- TICAM1 (TIR domain containing adaptor molecule 1)
- TLR3 (toll like receptor 3)
- TLR4 (toll like receptor 4)
- TMEM70 (transmembrane protein 70)
- TNFRSF13B (TNF receptor superfamily member 13B)
- TNFRSF13C (TNF receptor superfamily member 13C)
- TOP2B (DNA topoisomerase II beta)
- TRAF3 (TNF receptor associated factor 3)
- UBAC2 (UBA domain containing 2)
- UNC13D (unc-13 homolog D)
- UNC93B1 (unc-93B1 regulator of TLR signaling)
- VANGL1 (VANGL planar cell polarity protein 1)
- WAS (WASP actin nucleation promoting factor)
- XIAP (X-linked inhibitor of apoptosis)
